microRNA set: negative regulation of cyclin-dependent protein serine/threonine kinase activity (GO:0045736)
Species: Rattus norvegicus
Database: miEAA, GO Annotations indirect mature

microRNAs (14):
- rno-miR-21-5p
- rno-miR-21-3p
- rno-miR-351-5p
- rno-miR-132-3p
- rno-miR-221-3p
- rno-miR-222-3p
- rno-miR-9a-5p
- rno-miR-212-3p
- rno-miR-144-3p
- rno-miR-145-5p
- rno-miR-25-3p
- rno-miR-26a-5p
- rno-miR-216a-5p
- rno-miR-26b-5p
